Organism: Homo sapiens
Source: Orphanet rare diseases and associated genes

Associated genes (1):
- ACOX1 (acyl-CoA oxidase 1): disease-causing germline mutation(s), PMID:32169171

Disease: Mitchell Syndrome
A rare genetic neurological disorder characterized by childhood to adolescence onset of progressive demyelination occurring in episodes, sensorimotor polyneuropathy, and hearing loss. Disease progression and severity is variable. In general, in a waxing and waning course, patients eventually develop respiratory insufficiency, loss of motor skills and ambulation, ataxia, and cognitive decline. Vision problems and skin rashes are commonly reported.
Identifier: ORPHA:631248
Parent terms: is a Rare syndromic genetic deafness; is a Autosomal dominant hereditary demyelinating motor and sensory neuropathy
